GO term: lyase activity
Species: Rattus norvegicus
Database: Gene Ontology annotations
Description: Catalysis of the cleavage of C-C, C-O, C-N and other bonds by other means than by hydrolysis or oxidation, or conversely adding a group to a double bond. They differ from other enzymes in that two substrates are involved in one reaction direction, but only one in the other direction. When acting on the single substrate, a molecule is eliminated and this generates either a new double bond or a new ring.
Identifier: GO:0016829
Parent terms: is a catalytic activity
Child terms with annotated genes: protoporphyrin ferrochelatase activity (1); carbon-carbon lyase activity (50); carbon-oxygen lyase activity (84); carbon-nitrogen lyase activity (12); carbon-sulfur lyase activity (13); phosphorus-oxygen lyase activity (30); protein-DNA covalent cross-linking activity (1)
Aspect: molecular function
Evidence codes: IEA electronic annotation; ISO sequence orthology; ISS sequence or structural similarity

Genes annotated directly (5):
- Hacl1 (2-hydroxyacyl-CoA lyase 1): enables, ISO
- Polb (DNA polymerase beta): enables, ISS; IEA; ISO
- Ptges2 (prostaglandin E synthase 2): enables, IEA; ISO
- Neil1 (nei-like DNA glycosylase 1): enables, IEA; ISO
- Hmgb1 (high mobility group box 1): enables, ISO

Genes annotated directly: enables, IEA (10):
- Gldc (glycine decarboxylase)
- Mocos (molybdenum cofactor sulfurase)
- Fh (fumarate hydratase)
- Dera (deoxyribose-phosphate aldolase)
- Acod1 (aconitate decarboxylase 1)
- Tha1 (threonine aldolase 1)
- Hoga1 (4-hydroxy-2-oxoglutarate aldolase 1)
- Neil2 (nei-like DNA glycosylase 2)
- Npl (N-acetylneuraminate pyruvate lyase)
- Tsen34 (tRNA splicing endonuclease subunit 34)

Further genes annotated to more specific terms (180):
AABR07054614.1, Acmsd, Aco1, Aco2, Adcy1, Adcy10, Adcy2, Adcy3, Adcy4, Adcy5, Adcy6, Adcy7, Adcy8, Adcy9, Adsl, Alad, Aldoa, Aldoart2, Aldob, Aldoc, Alkbh1, Alox15, Alox5ap, Aloxe3, Amd1,
Apbb1ip, Apip, Asl, Auh, Azin1, Bkgd, Ca1, Ca10, Ca11, Ca12, Ca13, Ca13l1, Ca14, Ca15, Ca2, Ca3, Ca4, Ca5a, Ca5b, Ca6, Ca7, Ca8, Ca9, Cbs, Cd38,
Cdyl, Cenpv, Chac1, Chac2, Clybl, Coq4, Csad, Cth, Cyp1a1, Cyp1a2, Cyp1b1, Cyp2s1, Dcph1, Ddc, Ddt, Dglucy, Echdc1, Echdc2, Echdc3, Echs1, Ehhadh, Eno1, Eno2, Eno3, Eno4,
ENSRNOG00000069013, Etnppl, Fahd1, Fasn, Fech, Ftcd, Gad1, Gad2, Gadl1, Gatd1, Ggact, Ggct, Ggcx, Glo1, Gmds, Got1, Gstm4, Gucy1a1, Gucy1a2, Gucy1b1, Gucy1b2, Gucy2c, Gucy2d, Gucy2e, Gucy2f,
Gucy2g, Hacd1, Hacd2, Hacd3, Hacd4, Hadha, Hal, Hccs, Hdc, Hmbs, Hmces, Hmga1, Hmga2, Hmgcl, Hmgcll1, Hsd17b4, Ireb2, Kyat1, Kyat3, LOC246267, Ltc4s, Me1, Me2, Mgst2, Mgst3,
Mgst3l1, Mlycd, Mocs1, Mvd, Naxd, Neil3, Npr1, Npr2, Nthl1, Odc1, Ogg1, Paics, Pam, Park7, Pcbd1, Pck1, Pck2, Pdxdc1, Pisd, Polg, Poll, Polq, Ppcdc, Ptgis, Pts,
Rnase1, Rnase1l1, Rnase1l2, Rnaset2, Rpp14, Rps3, Rps3l1, Scly, Sds, Sdsl, Sgpl1, Shmt1, Shmt2, Srr, Tbxas1, Tgds, Tkfc, Tpi1, Tpi1l1, Tpi1l2, Tsen2, Tyw1, Umps, Urad, Uroc1,
Urod, Uros, Uxs1, Xrcc5, Xrcc6
